blood coagulation
Homo sapiens, Gene Ontology annotations

The sequential process in which the multiple coagulation factors of the blood interact, ultimately resulting in the formation of an insoluble fibrin clot; it may be divided into three stages: stage 1, the formation of intrinsic and extrinsic prothrombin converting principle; stage 2, the formation of thrombin; stage 3, the formation of stable fibrin polymers.

Identifier: GO:0007596
Synonyms: blood clotting
Parent terms: is a hemostasis; is a coagulation; part of wound healing
Child terms with annotated genes: platelet activation (85); blood coagulation, fibrin clot formation (25)
Aspect: biological process
Evidence codes: IBA biological aspect of ancestor; IC inferred by curator; IDA direct assay; IEA electronic annotation; IMP mutant phenotype; ISS sequence or structural similarity; NAS non-traceable author statement; TAS traceable author statement

Genes annotated directly (44):
- ADORA2A (adenosine A2a receptor): involved in, TAS PMID:10899090
- ANO6 (anoctamin 6): involved in, ISS; IEA
- C4BPB (complement component 4 binding protein beta): involved in, TAS PMID:8325877
- CD36 (CD36 molecule (CD36 blood group)): involved in, TAS PMID:2468670
- CD59 (CD59 molecule (CD59 blood group)): involved in, TAS PMID:1381503
- CYP4F11 (cytochrome P450 family 4 subfamily F member 11): involved in, TAS PMID:24138531
- CYP4F2 (cytochrome P450 family 4 subfamily F member 2): involved in, TAS PMID:19297519; TAS PMID:24138531
- ENTPD1 (ectonucleoside triphosphate diphosphohydrolase 1): involved in, TAS PMID:8955160
- F10 (coagulation factor X): involved in, IC PMID:17469850; TAS PMID:6587384; IEA
- F11 (coagulation factor XI): involved in, TAS PMID:10823824; IDA PMID:9169594; NAS PMID:9593722
- F12 (coagulation factor XII): involved in, IBA
- F13A1 (coagulation factor XIII A chain): involved in, TAS PMID:10801785
- F13B (coagulation factor XIII B chain): involved in, TAS PMID:2334637; IBA; IEA
- F2 (coagulation factor II, thrombin): involved in, TAS PMID:7592664; IEA
- F2RL2 (coagulation factor II thrombin receptor like 2): involved in, TAS PMID:9087410; IEA
- F2RL3 (F2R like thrombin or trypsin receptor 3): involved in, TAS PMID:10500152; IEA
- F3 (coagulation factor III, tissue factor): involved in, NAS PMID:18640965; IDA PMID:24998411; IDA PMID:8632006; IEA
- F5 (coagulation factor V): involved in, TAS PMID:9252393; IBA
- F7 (coagulation factor VII): involved in, NAS PMID:18640965; IDA PMID:24998411; TAS PMID:3037537; IDA PMID:8632006; 2 more
- F8 (coagulation factor VIII): involved in, TAS PMID:8275087
- F9 (coagulation factor IX): involved in, IDA PMID:20121197; IDA PMID:2472424; IMP PMID:2592373; IEA; 1 more
- GGCX (gamma-glutamyl carboxylase): involved in, TAS PMID:9845520
- GNA12 (G protein subunit alpha 12): involved in, TAS PMID:8290554
- GNAQ (G protein subunit alpha q): involved in, TAS PMID:9238049
- GP1BA (glycoprotein Ib platelet subunit alpha): acts upstream of or within, IMP PMID:21037087 | involved in, IEA
- GP9 (glycoprotein IX platelet): involved in, TAS PMID:9432024; IEA
- HGFAC (HGF activator): involved in, IBA
- HNF4A (hepatocyte nuclear factor 4 alpha): acts upstream of positive effect, IDA PMID:12911579
- ITGA2 (integrin subunit alpha 2): involved in, TAS PMID:2933589
- ITGB3 (integrin subunit beta 3): involved in, TAS PMID:1438206
- MMRN1 (multimerin 1): involved in, TAS PMID:9189649; IEA
- MPIG6B (megakaryocyte and platelet inhibitory receptor G6b): involved in, ISS; IBA
- PABPC4 (poly(A) binding protein cytoplasmic 4): involved in, TAS PMID:9030741
- PLAT (plasminogen activator, tissue type): involved in, TAS PMID:3839198
- PLAUR (plasminogen activator, urokinase receptor): involved in, TAS PMID:8049431; NAS PMID:8392005
- PLG (plasminogen): involved in, IMP PMID:1986355
- PROS1 (protein S): involved in, TAS PMID:9657428
- PROZ (protein Z, vitamin K dependent plasma glycoprotein): involved in, IEA; IBA
- SCUBE1 (signal peptide, CUB domain and EGF like domain containing 1): involved in, NAS PMID:12270931
- TFPI (tissue factor pathway inhibitor): involved in, TAS PMID:9252393
- THBD (thrombomodulin): involved in, TAS PMID:9252393; IEA
- VKORC1 (vitamin K epoxide reductase complex subunit 1): involved in, IMP PMID:16270630; IBA; IEA
- VWF (von Willebrand factor): involved in, IMP PMID:16409464; IBA
- WAS (WASP actin nucleation promoting factor): involved in, TAS PMID:8069912

Genes annotated directly: involved in, IEA (19):
ANGPTL6, FGB, PROC, ANGPT4, SERPINA10, ANGPTL4, FGG, FGL1, FGA, ANGPT2, F2RL1, ANGPTL1, ANGPTL7, P2RY12, ANGPTL2, SERPIND1, GP1BB, F2R, ANGPT1

Genes annotated directly: involved in, TAS (7):
- ADAMTS13 (ADAM metallopeptidase with thrombospondin type 1 motif 13)
- AK3 (adenylate kinase 3)
- ITPK1 (inositol-tetrakisphosphate 1-kinase)
- JMJD1C (jumonji domain containing 1C)
- PAFAH2 (platelet activating factor acetylhydrolase 2)
- SERPINC1 (serpin family C member 1)
- SMPD1 (sphingomyelin phosphodiesterase 1)

Complexes and other annotated entities (1):
- Coagulation factor VIIa - tissue factor complex: involved in, NAS PMID:18640965; IDA (occurs in endothelial cell of umbilical vein) PMID:24998411

Further genes annotated to more specific terms (77):
ACTG1, DGKH, PIK3CA, CD40, PEAR1, HSPB1, ADRA2B, GP5, LCK, MYL12A, TYRO3, DGKQ, DGKG, CTSG, BLOC1S4, STXBP3, SYK, SRC, TLN1, DGKE, VAV3, DGKD, FERMT3, RAP2B, CD9,
TUBB1, VCL, DGKK, METAP1, PIK3CG, VAV2, FBLN1, COL3A1, BLOC1S3, PIK3CB, ITPR3, FIBP, PPIA, ADRA2A, PLSCR1, CLIC1, FLNA, GNAS, PDGFRA, PLEK, DGKZ, MAPK14, DGKA, PDPN, TREML1,
GP6, PF4, RASA3, KLKB1, APOH, DGKB, FN1, GATA1, P2RY1, CD40LG, IL6, MYL9, DGKI, SLC6A4, PLCG2, AXL, ACTB, CSRP1, VAV1, HBB, UBASH3B, ADRA2C, THBS1, ILK, HRG,
STXBP1, SAA1
